# TEAD3 (TEA domain transcription factor 3)

Organism: Homo sapiens
Source: DoRothEA, low-confidence levels D and E
Confidence scale: A (highest, curated) to E (lowest, predicted from motifs or co-expression)

Confidence E, positive mode of regulation (999):
LRIT2, TLR9, THAP6, LIMCH1, STK38L, ZSWIM4, APBB1, CHRNA2, PLPP5, HEPH, PECR, CASZ1, CAMK2G, FNBP1, ARID1A, PTH1R, CYP19A1, TRIO, SLC26A11, ALPK3, NAB2, DUSP3, SAMD14, SH3RF3, ILF3,
PTBP1, NF2, TEK, AEBP1, STAC2, RBMS2, ADAMTS2, EFEMP2, KRTAP10-2, PLEKHM2, BPNT1, FAXC, EVA1C, PLK2, NCS1, NAV3, SERPINE1, KLHL1, IL18, RAB23, MAFK, PRDM11, RELA, PRNP, MYH11,
ACBD5, PLCB1, LRFN2, NPAS4, IL17RD, DENND5A, FRMD8, KANK3, ZFP36L1, IFIT2, CENPS-CORT, ACOT4, TMEM37, PODNL1, DGKH, SIN3A, GPSM1, GAN, TNS2, SEMA4B, RNLS, SCRG1, PPP1R12B, MGAT4C, COL28A1,
CRPPA, LEO1, KCNJ15, ENTREP1, STPG1, HP1BP3, PRKD2, PHLDB3, UBQLN3, KRTAP2-3, CALD1, VASP, ATP10D, ITGB2, GPATCH8, SLC12A6, BANK1, MPPED2, TGFB1I1, CEBPD, LMOD1, CTNND2, CSNK1E, TEAD2, STON1,
COXFA4L2, CYTH1, SLC25A42, YWHAH, CNN2, FMN1, GLTPD2, WFDC2, VPS13D, CYB5A, PARVA, COQ5, FHL3, UBR4, DTNA, TES, ASXL1, AP1M1, CNTN4, PTER, SYNPO2, CTSS, CLEC18A, GPCPD1, MRM1,
LIAS, SMAP2, CYP2W1, YAP1, ZNF439, ITGB1BP2, MAP10, NOB1, DCP1A, MLXIP, ACTN4, TBC1D1, PTGR1, PPARD, PCSK7, NXF1, NMT1, SEMA4C, TPSB2, ZFAND3, PHYH, ANO8, MBNL3, BTD, PTGIR,
HSPB7, LIMS2, PTGIS, GRB7, CYP2D7, ADAM19, LCMT2, LRP10, EOGT, CYFIP1, MSRB3, HFE, CSTF2T, SLC18B1, SNRPC, HSPB8, TIPE3, NEGR1, AMER1, SHROOM3, LAMB2, STARD3, TCF4, LRRFIP1, DGKD,
ARHGEF25, COL6A2, IGF2BP2, NCBP3, LRIG1, VCL, TRMT61A, PDLIM2, ZNF41, MAGEB10, TRABD2B, THBS1, SMURF1, BCL6, TLR3, WWTR1, KHDRBS1, NTF4, ADI1, RHAG, NIPAL4, CLDN14, ARMC9, ENAM, LCAT,
ZNF609, DYNLT5, CTNNBL1, FGFR1, LRG1, ARTN, COL6A1, CSTA, PAFAH2, BTBD10, TRPV1, DAB2IP, ARHGAP23, PPFIA1, CCDC9B, BRI3BP, NETO1, STK40, TJAP1, SH3GL2, PRUNE2, GPR34, FAM107A, PLEKHA4, OSTF1,
GON7, CHRDL2, FSTL1, PRDM15, WFDC8, SLC12A4, PKM, ROR2, PTGES3L, FAM219A, RMDN2, SORCS2, DMTF1, SPATA33, SLC39A13, GBA1, PERM1, CCDC107, STRN3, CDH10, ESYT3, C22orf31, NOD1, MIER2, STOM,
LAYN, PIGA, THEM6, ANO1, SRSF5, CNOT10, NT5DC3, KIFC3, LRRC41, SVIL, FAM20C, BIN3, SLC2A4, COX18, RBFOX2, FAM114A1, DNAJB5, ACVR1B, NECTIN2, ANK3, ARSA, CNBD2, SBNO2, TNC, ITGA5,
SPEG, SLC19A1, FAM131A, ZNF765, MBD1, USP42, INPPL1, UBE4B, COX16, ATP6V0A1, SLX4IP, ERF, PDLIM5, PRRC2A, NECAB1, NFYC, PACS1, RUSC2, FKRP, OCLN, CASQ2, SLC25A30, OLFML1, TNRC18, TUBB6,
LZTS2, ACTA2, GBP6, C8orf88, PRSS8, SRD5A3, GTF2IRD1, SPTB, PRORP, SKI, DLG5, EFEMP1, LMBR1L, CBY2, BRCC3, DIO2, EPPIN-WFDC6, PXN, USP11, DBI, STARD13, ITGA3, GNAO1, TEAD1, SLC46A3,
WDR13, KIF7, NBR1, TMEM174, LRRC8D, TNS1, TRIP10, RESF1, PACSIN3, ENOX1, RBPMS2, NAV2, ARHGAP10, LIPA, GALNT17, ISCA2, TPM1, C1orf198, ENPP7, NLGN2, SLC25A28, RNFT1, PLCZ1, FHIP2B, CSPG4,
FAABTP, RAI1, USP22, MLF2, SRSF12, STING1, LTBR, VIPR2, EMB, ZNF100, SENP3, TSPAN9, GPR141, S1PR3, TECRL, FBXL18, TNNI3K, DLGAP4, MTIF3, PUS10, RAB17, KIF13A, CADM4, SPINDOC, SRSF4,
KIR2DL4, PARD3, BCL3, JPH2, TMEM230, IFT43, SMCO3, PTP4A3, HAND2, PPRC1, LPP, MAMDC2, F3, AJUBA, ZNF106, ESPL1, ZNF175, LRRN4CL, CSNK1D, PHC2, KIR3DL1, CIC, CACNB2, NIBAN2, CRTAP,
KDM4C, DOCK6, GGTLC1, NHSL2, FADS3, ACKR3, PPP1R12C, STRN4, SMARCD3, AGO2, TAGLN, PC, SEPTIN3, SNX21, POPDC1, PXDC1, RGMA, BORCS8-MEF2B, OSGEP, TACR2, IL4R, PTPN18, PLPPR2, AMOTL1, DNAJC21,
R3HDM4, CCDC120, EDNRB, ALDH1B1, KIR3DL2, C11orf96, DEFB108B, PIGF, DPYSL3, HADH, FRMPD1, RECQL5, PDLIM3, TMEM117, HBD, STRBP, FIMP1, IQGAP2, AOC3, MAP7D1, PSAPL1, KCTD10, TFIP11, DES, ELL,
BABAM1, NFKB2, IGF2, FHL2, PM20D2, GGT1, CLCN3, PDGFA, GTF2IRD2B, CLEC18C, RRAGC, FTSJ1, PIP5K1C, SGSM1, GGTLC2, EHHADH, CRACD, DBNDD2, SLC35A1, CLUL1, CSNK1G2, PPEF1, CEACAM1, NOTCH3, AP1S2,
ZNF284, SLC6A8, PLCXD3, ADGRA3, IFT70B, MAPK7, ADAMTS16, MAP3K6, COL4A2, DIP2C, PLIN5, DEPDC5, AKAP12, HTR1F, CPLANE1, CELSR3, MPHOSPH8, ZCCHC4, ADCYAP1R1, CSRP1, ATP6V1A, CEP15, SYNM, FBN1, FOXK2,
RASL12, SRC, SEPTIN4, ATG4C, OSBPL5, YY1AP1, MEF2D, ACADM, NCEH1, FOXJ2, PLEKHO2, KCTD17, BRD4, IFITM2, PKIG, FLOT1, MYO1C, MYL11, MROH2B, PKD2, COBL, NR1H2, SIK3, HK1, STARD7,
KRTAP10-10, DPEP1, DECR1, SSBP3, SDC4, METRNL, CNOT12, ARL6IP1, UBR2, GRIK5, KCNH2, DLG2, FUCA1, BOC, MTA3, PPP2R3C, CTNNA2, ARV1, MXRA7, HTATIP2, ACOT13, SETD1B, CNN1, SLC66A3, SULT1E1,
FSTL3, VSIR, KIRREL1, NXN, AIPL1, SCARF2, BRSK1, CLEC18B, SIPA1L1, TMEM60, ERCC1, PLCL2, RAB15, OR13J1, IRF2BPL, TCEAL2, PDLIM1, PDGFRB, IQCF3, GTPBP1, F2, HOXB3, PLA2G4F, PLEKHG3, MRPL48,
NPC1, MAMLD1, RTN1, FOXF1, RNF39, ANKRD55, LMTK1, ADAMTS8, PHLDB2, DET1, KLHL29, OR13A1, DCK, UTY, RBPMS, SUPT20H, IFFO2, CORO6, IGFBP7, NLRP8, PFKP, DDX23, GPER1, WDR1, PRPS1L1,
AEBP2, NR4A1, PLEKHO1, CNDP1, IGSF9B, SLC30A9, NSMF, CHAT, AHDC1, KRTAP1-5, TRMT9B, PIP5K1A, TMEM273, ENPP5, IFITM3, KIR2DS4, TGIF1, ALDH9A1, BEST1, DLC1, FRK, PNPLA1, KLHL25, TTLL11, PPP2R5B,
REEP1, KCNQ4, TVP23A, ERP29, SH3KBP1, ULK1, SLC14A1, CCL17, KPNA6, HDAC9, DAPK3, EHBP1L1, KRTAP7-1, MGP, AOPEP, SPACA6, C21orf58, WBP1L, CEP128, DGKB, CLIP4, LMBRD1, ANKEF1, MBOAT2, TPH1,
CDH11, PCYT1B, ZNF234, ITPKC, GTPBP2, TSHZ3, ZNF418, FBXO3, PDZD4, RASA3, PHACTR3, CEACAM19, TNFRSF1A, ARID5A, TFE3, PML, PHF21A, SCYL1, HMGXB4, DNTTIP1, CCNL1, RASSF2, PHF13, SUSD6, MDK,
NACC2, SLC4A7, MYOCD, RSL24D1, WNT9A, IRAG1, MPP2, GDI1, ZNF112, TAMALIN, PPARG, CD207, ATP2B4, CACNA1H, MYL9, FKBP10, TSPAN2, TPSD1, CCNDBP1, PSMD11, RHBDF1, PIM1, TMED4, LAMA5, PLEKHG2,
CCNE1, DUSP29, RIDA, YIPF6, KRT10-AS1, SULT1A1, EXD2, PIGT, G3BP2, SMIM30, ARHGAP17, ZNF114, TBC1D22B, HDAC4, PRAME, ANKRD17, CCDC9, DDX52, BCL2L2, BBOX1, PPM1J, KCNMA1, SLC7A9, HDAC7, IGHMBP2,
MIB1, CATSPERG, ARHGEF26, SMTN, SCHIP1, KLHL23, EIF2B4, SAMD4B, SH2D4A, FOXC2, FLNA, CHIC2, CRISP1, DVL3, CTXN1, DEDD, FERMT2, CPNE5, RYR1, MARK4, RAB30, SLC26A10P, IFT172, ZNF33A, RPL9,
GATB, GIPC2, ATN1, CHN2, GLIS2, NKTR, CCDC71L, PITRM1, HYKK, SCIN, RRAS, NEBL, POLB, FBXO32, TENT4A, EPPIN, ATF7IP, SLC28A1, SLC22A24, AFG1L, DDX11, ATF4, FBLIM1, SYDE1, ACTG2,
KCNB1, SUCLA2, DNAJC16, ZBTB47, QDPR, NUDT5, C1R, KIR2DL3, EBF4, LTBP1, OARD1, SMIM3, HSPG2, ABHD10, FARP1, KAT14, AKT1, TBC1D4, SSTR1, KLHL5, OSMR, SLC22A10, CCL3L1, MYLK, SELENOP,
MTIF2, SCAF4, EMD, CHST3, STAT3, CLCNKA, PI4K2A, SUCLG1, CEP170B, PLK3, CLIC5, ATG13, CLCN5, EMILIN1, NID1, PPP1R12A, LMCD1, SLC44A2, INSR, CCDC112, FAM151A, ERBB2, ST6GALNAC6, CTTN, ITGA1,
ZYX, JCAD, ABHD17C, KIAA1143, ASB9, CLNK, CENPB, TRPM3, MLLT3, FBXL3, ATP8A1, CADM2, MAPK4, NOP9, TEX38, FLNC, MYH9, FGD4, ARL17B, MEIS3, OXSM, MT1A, CRTC3, SLC48A1, COL4A1,
CARD19, FUNDC1, A4GALT, ATP9B, FANCM, PMFBP1, ACTN1, CNTNAP1, NPTN, MYADM, ETV6, ADCY5, PHYHIP, PLGRKT, DENND2B, MTSS2, RAD51D, LIMK2, KCNMB1, TRAPPC2L, PDLIM4, IGFBP4, C6orf141, PIERCE2, PARP2,
EML3, ALDH7A1, SPRED3, DEFA1, CLIP1, ITPRIP, DTX3, SAMD4A, SMPDL3A, DEFA4, CLPSL1, CEP95, PHF5A, NEDD4L, DCHS1, ACTR1A, RCC1, SRF, CD38, ITPKB, TOX4, TNFRSF10B, KLHL8, MSN, RAP1B,
WTIP, RAB34, MTCL1, ST13, EIF1AD, MRPS28, ENKUR, MRGPRF, PEX7, TNFRSF12A, TTC17, TRAF7, GNPTAB, TYSND1, ARHGEF17, SEPTIN9, DACT3, CACNA1C, PDE4D, SUMF1, ITGB3, TRHDE, CREG1, ZNF569, ID4,
EFNA1, GPR19, TRPC4, MRPS33, SORBS1, TMTC1, MPRIP, SCMH1, ABHD15, NSL1, B4GALNT4, MRTFA, MUC1, NXT2, KIR2DS5, NCKAP5L, UBAP2L, DEFA3, DLGAP5, GSS, MUSTN1, CDK2, PLEKHA7, TAS2R9, ACTR2,
ADGRL2, MT1M, IDO2, PP2D1, TGM2, KANK2, GCNT1, MOB2, TPM2, TK2, MYH1, TMEM164, PRIM1, CRISPLD2, P3H3, GPRC5C, TM7SF3, ACOT9, SULT1A2, PELO, TPSAB1, YBX3, PDLIM7, SLC38A1, SERINC3,
ARHGAP27, CMIP, CLNS1A, BCLAF3, PENK, EIF2AK3, ACOT8, PRXL2A, ABL1, COLQ, PALLD, PPP1R1B, TNS3, RP1L1, KRABD3, ALDH3B1, NUMBL, IDH1, GCNT2, MACF1, MICAL3, PTGFRN, CRYBG1, RAMP1
